# negative regulation of protection from non-homologous end joining at telomere (GO:1905765)

Organism: Homo sapiens
Source: miEAA, GO Annotations indirect mature

microRNAs (90):
- hsa-miR-873-3p
- hsa-miR-4499
- hsa-miR-7109-3p
- hsa-miR-450a-2-3p
- hsa-miR-6889-3p
- hsa-miR-642a-5p
- hsa-miR-1468-3p
- hsa-miR-580-3p
- hsa-miR-373-5p
- hsa-miR-6845-3p
- hsa-miR-1976
- hsa-miR-6848-5p
- hsa-miR-4704-3p
- hsa-miR-6751-5p
- hsa-miR-3918
- hsa-miR-508-5p
- hsa-miR-7109-5p
- hsa-miR-6734-3p
- hsa-miR-4260
- hsa-miR-1271-3p
- hsa-miR-106a-5p
- hsa-miR-550a-5p
- hsa-miR-4433a-3p
- hsa-miR-548x-5p
- hsa-miR-6720-5p
- hsa-miR-5008-5p
- hsa-miR-6070
- hsa-miR-7110-3p
- hsa-miR-6892-3p
- hsa-miR-6803-5p
- hsa-miR-140-3p
- hsa-miR-3135a
- hsa-miR-6849-3p
- hsa-miR-6737-3p
- hsa-miR-548ac
- hsa-miR-19a-3p
- hsa-miR-4649-3p
- hsa-miR-4488
- hsa-miR-6501-3p
- hsa-miR-19b-3p
- hsa-miR-548h-3p
- hsa-miR-513a-5p
- hsa-miR-2276-5p
- hsa-miR-548d-3p
- hsa-miR-4432
- hsa-miR-3190-5p
- hsa-miR-548aj-5p
- hsa-miR-5008-3p
- hsa-miR-451b
- hsa-miR-455-5p
- hsa-miR-188-3p
- hsa-miR-3606-5p
- hsa-miR-4427
- hsa-miR-4436b-5p
- hsa-miR-548f-5p
- hsa-miR-4696
- hsa-miR-6089
- hsa-miR-1266-3p
- hsa-miR-6509-3p
- hsa-miR-1237-5p
- hsa-miR-544b
- hsa-miR-6846-5p
- hsa-miR-4263
- hsa-miR-548g-5p
- hsa-miR-371a-5p
- hsa-miR-296-3p
- hsa-miR-548bb-3p
- hsa-miR-7157-3p
- hsa-miR-1275
- hsa-miR-3926
- hsa-miR-616-5p
- hsa-miR-550b-2-5p
- hsa-miR-548aw
- hsa-miR-5572
- hsa-let-7b-5p
- hsa-miR-372-5p
- hsa-miR-152-5p
- hsa-miR-4768-3p
- hsa-miR-551b-5p
- hsa-miR-4697-5p
- hsa-miR-196a-3p
- hsa-miR-550a-3-5p
- hsa-miR-766-3p
- hsa-miR-371b-5p
- hsa-miR-548z
- hsa-miR-6512-3p
- hsa-miR-192-5p
- hsa-miR-532-3p
- hsa-miR-548s
- hsa-miR-4665-5p
